Organism: Homo sapiens
Source: Enrichr library Rummagene signatures
Set type: gene sets mined from supplementary tables of open-access papers
Resource: https://rummagene.com/

Labelled down (72):
A2M, ABCB7, ACTL6A, ATAD2, ATF4, ATF6, AZGP1, BMP10, BRD2, BRD4, CARM1, CDK8, CDKN1B, CHRFAM7A, CHRNA7, CIP2A, CSF1R, CXCR4, DDX17, DNMT3B, EIF4E, ELK1, ESR1, ESR2, FANCC,
FBXW7, FTH1, GDF2, GFI1, GLI1, GLI2, HNRNPA1, HNRNPA1L2, HNRNPA1L3, IGF2BP1, IL5, IL6R, ITGA5, LGALS3, LNX2, MEMO1, MKNK1, MS4A1, MXI1, NDUFA13, NME1, NRIP1, PCDH11X, PCDH11Y, PGR,
PIN1, PKM, PLD2, PLSCR1, PRKCZ, PXN, RAB1B, RAB1C, RBCK1, RBL2, RNF31, RPRD1B, RUNX3, SMO, SND1, SNRK, SRC, SREBF1, STAT5B, SYVN1, TRIB3, ZMIZ2

Set: PMC4536747-elife07125s003.xls-Upstream Regulators DOWN 1 5-Fo-2000-2015 QIAGEN All Rights Reserved
Study: PMC4536747
